Organism: Homo sapiens
Source: Harmonizome dataset GDSC Cell Line Gene Expression Profiles
Set type: cell line
Association: gene-cell line associations by differential expression of gene across cell lines
Measurement: gene expression by microarray

High expression (90):
- SKAP2 (src kinase associated phosphoprotein 2)
- TST (thiosulfate sulfurtransferase)
- PI4KA (phosphatidylinositol 4-kinase alpha)
- NR1H3 (nuclear receptor subfamily 1 group H member 3)
- BRD1 (bromodomain containing 1)
- DGCR2 (DiGeorge syndrome critical region gene 2)
- CHST4 (carbohydrate sulfotransferase 4)
- HYAL1 (hyaluronidase 1)
- BAIAP3 (BAI1 associated protein 3)
- CEACAM1 (CEA cell adhesion molecule 1)
- SNAP29 (synaptosome associated protein 29)
- SI (sucrase-isomaltase)
- SUN1 (Sad1 and UNC84 domain containing 1)
- TUG1 (taurine up-regulated 1)
- SCN5A (sodium voltage-gated channel alpha subunit 5)
- ST3GAL5 (ST3 beta-galactoside alpha-2,3-sialyltransferase 5)
- KRT12 (keratin 12)
- CEACAM7 (CEA cell adhesion molecule 7)
- SLC22A3 (solute carrier family 22 member 3)
- PLA2G7 (phospholipase A2 group VII)
- APOL6 (apolipoprotein L6)
- KRT20 (keratin 20)
- ALG12 (ALG12 alpha-1,6-mannosyltransferase)
- FABP4 (fatty acid binding protein 4)
- NFE2L3 (NFE2 like bZIP transcription factor 3)
- ADGRF5 (adhesion G protein-coupled receptor F5)
- SLC25A30 (solute carrier family 25 member 30)
- MRPL40 (mitochondrial ribosomal protein L40)
- CFH (complement factor H)
- TREH (trehalase)
- FAM3C (FAM3 metabolism regulating signaling molecule C)
- PPP2R2B (protein phosphatase 2 regulatory subunit Bbeta)
- ENOSF1 (enolase superfamily member 1)
- SF3A1 (splicing factor 3a subunit 1)
- DHRS3 (dehydrogenase/reductase 3)
- PSCA (prostate stem cell antigen)
- UBE2E3 (ubiquitin conjugating enzyme E2 E3)
- CHRND (cholinergic receptor nicotinic delta subunit)
- FOS (Fos proto-oncogene, AP-1 transcription factor subunit)
- ARC (activity regulated cytoskeleton associated protein)
- CLDN10 (claudin 10)
- RNASE1 (ribonuclease A family member 1, pancreatic)
- SLC6A20 (solute carrier family 6 member 20)
- PDGFD (platelet derived growth factor D)
- WWC1 (WW and C2 domain containing 1)
- NPEPPS (aminopeptidase puromycin sensitive)
- CLINT1 (clathrin interactor 1)
- SLC16A5 (solute carrier family 16 member 5)
- ADRA2A (adrenoceptor alpha 2A)
- MCAT (malonyl-CoA-acyl carrier protein transacylase)
- MALL (mal, T cell differentiation protein like)
- PITPNB (phosphatidylinositol transfer protein beta)
- SMAD6 (SMAD family member 6)
- KRT23 (keratin 23)
- PLAT (plasminogen activator, tissue type)
- SCEL (sciellin)
- SULT1C2 (sulfotransferase family 1C member 2)
- ACVR2A (activin A receptor type 2A)
- MPST (mercaptopyruvate sulfurtransferase)
- MAN2B2 (mannosidase alpha class 2B member 2)
- RNF121 (ring finger protein 121)
- ADGRF1 (adhesion G protein-coupled receptor F1)
- PODXL (podocalyxin like)
- PSME1 (proteasome activator subunit 1)
- TGM2 (transglutaminase 2)
- CYP3A5 (cytochrome P450 family 3 subfamily A member 5)
- COMT (catechol-O-methyltransferase)
- LRP5 (LDL receptor related protein 5)
- EHBP1 (EH domain binding protein 1)
- CFHR2 (complement factor H related 2)
- ASPHD1 (aspartate beta-hydroxylase domain containing 1)
- LMAN2L (lectin, mannose binding 2 like)
- ENDOD1 (endonuclease domain containing 1)
- HIRA (histone cell cycle regulator)
- PDLIM5 (PDZ and LIM domain 5)
- FBXO38 (F-box protein 38)
- CST1 (cystatin SN)
- DECR2 (2,4-dienoyl-CoA reductase 2)
- CRISP3 (cysteine rich secretory protein 3)
- CCL1 (C-C motif chemokine ligand 1)
- PLEKHM1 (pleckstrin homology and RUN domain containing M1)
- GUCY1B2 (guanylate cyclase 1 soluble subunit beta 2 (pseudogene))
- LPIN2 (lipin 2)
- ATP10B (ATPase phospholipid transporting 10B (putative))
- GLRX5 (glutaredoxin 5)
- PTPN4 (protein tyrosine phosphatase non-receptor type 4)
- BBOX1 (gamma-butyrobetaine hydroxylase 1)
- SLC22A5 (solute carrier family 22 member 5)
- CST4 (cystatin S)
- CCDC47 (coiled-coil domain containing 47)

Low expression (120):
ZKSCAN8, MAP3K2, PYHIN1, DKC1, DYM, USP20, CNOT7, KDR, OR7A10, ANTXR1, FRMD4A, PPP2R2A, SLC11A2, IGSF1, DAXX, ADAMTS6, PMCHL1, ANKRD7, FAM135A, EXOC2, EPHA5, TLK2, ESR1, CNR1, TAF4B,
CYP4F8, EDNRA, SCG2, MTAP, MTRF1L, KLRA1P, ZNF10, CACNA1C, RECK, NUDT18, PCDH11X, GHRHR, RHCG, TFEC, FGF5, ZNF271P, PHF8, RAD1, ITIH5, FGF2, PARP1, CCN6, SOCS2, GPR88, OPCML,
CRYZ, UBAC1, TP63, ELAC2, NKX3-2, KCNJ6, CDK16, SLC25A17, RAB33B, P2RY13, ZNF141, PPP2R3B, RPS6, SNRPC, MYOZ2, SF3B3, CKM, HEYL, MSL3, PPY, SOX30, MORC1, TNFAIP6, PFN1, SEMA3D,
TOR1A, ARF1, HSP90AB1, NDUFA1, OR10J1, MYO3A, IL16, STAB1, MYOM2, SHANK1, NKRF, CCL5, CXCL12, NTRK1, ZXDB, MED15, CCDC25, KCNE5, RFXAP, KLHL11, SPAG7, SS18, SMG7-AS1, RPS4X, UTRN,
ZNF177, SLC39A6, AKT2, NETO2, MKLN1, DLGAP2, ADAM18, PRKD1, IDH3G, ZNF83, ADH1A, ZNF134, SLC22A17, LCT, ERC2, PDC, RASSF8, NLGN1, SSNA1, RNF8

Gene set: OVCAR-5
